BIOCARTA_BARD1_PATHWAY
Homo sapiens, MSigDB C2, Enrichment Map gene sets

Genes (7):
BARD1, BRCA1, FANCA, FANCD2, FANCE, FANCF, FANCG
